Rosetting T cell, Lymph node, Hodgkin Lymphoma
Homo sapiens, CellMarker 2.0

Papers: CD4+ T cells in classical Hodgkin lymphoma express exhaustion associated transcription factors TOX and TOX2: Characterizing CD4+ T cells in Hodgkin lymphoma. Oncoimmunology 2022 (PMID 35111387)
Tissue: Lymph node
Condition: Hodgkin Lymphoma

Marker genes (2):
- TOX (thymocyte selection associated high mobility group box): experiment (PMID 35111387)
- TOX2 (TOX high mobility group box family member 2): experiment (PMID 35111387)
